Gene set: MP:0004484 altered response of heart to induced stress
Species: Mus musculus
Database: Enrichr library MGI Mammalian Phenotype 2017
Set type: genes associated with a phenotype

Genes (19):
Nos1, Txnip, Trpv1, Gata4, Sfrp2, Akap13, Popdc2, Esr2, Asph, Olr1, Ryr2, Esr1, Itgb1bp2, Foxe3, Egln1, Ptgs2, Bnip3, Pla2g10, Popdc1
